Gene list: cry2
Species: Homo sapiens
Database: Harmonizome dataset GeneRIF Biological Term Annotations
Description: cryptochrome circadian clock 2. This gene encodes a flavin adenine dinucleotide-binding protein that is a key component of the circadian core oscillator complex, which regulates the circadian clock. This gene is upregulated by CLOCK/ARNTL heterodimers but then represses this upregulation in a feedback loop using PER/CRY heterodimers to interact with CLOCK/ARNTL. Polymorphisms in this gene have been associated with altered sleep patterns. The encoded protein is widely conserved across plants and animals. Two transcript variants encoding different isoforms have been found for this gene. [provided by RefSeq, Feb 2014] (NCBI Entrez Gene Database, 1408)
Set type: biological term
Association: gene-biological term associations from literature-supported statements describing functions of genes
Measurement: association by literature curation

Genes (12):
- NPAS2 (neuronal PAS domain protein 2)
- DBP (D-box binding PAR bZIP transcription factor)
- MTNR1B (melatonin receptor 1B)
- PER1 (period circadian regulator 1)
- CRY2 (cryptochrome circadian regulator 2)
- PER3 (period circadian regulator 3)
- CLOCK (clock circadian regulator)
- BMAL1 (basic helix-loop-helix ARNT like 1)
- CRY1 (cryptochrome circadian regulator 1)
- PPARD (peroxisome proliferator activated receptor delta)
- FBXL3 (F-box and leucine rich repeat protein 3)
- PER2 (period circadian regulator 2)
